negative regulation of SREBP signaling pathway
Homo sapiens, Gene Ontology annotations

Any process that stops, prevents or reduces the frequency, rate or extent of the SREBP signaling pathway.

Identifier: GO:2000639
Synonyms: negative regulation of SREBP-mediated signaling pathway; negative regulation of SREBP-mediated signalling pathway
Parent terms: is a negative regulation of intracellular signal transduction; is a regulation of SREBP signaling pathway
Regulates: negatively regulates SREBP signaling pathway
Child terms with annotated genes: SREBP-SCAP complex retention in endoplasmic reticulum (2)
Aspect: biological process
Evidence codes: ISS sequence or structural similarity

Genes annotated directly (1):
- FBXW7 (F-box and WD repeat domain containing 7): involved in, ISS

Further genes annotated to more specific terms (2):
- INSIG2 (insulin induced gene 2)
- INSIG1 (insulin induced gene 1)
